Organism: Bos taurus
Source: Gene Ontology annotations
Aspect: biological process
Evidence codes: IEA electronic annotation; IMP mutant phenotype; ISS sequence or structural similarity

Genes annotated directly (5):
- DLK1 (delta like non-canonical Notch ligand 1): involved in, IEA
- GPR137 (G protein-coupled receptor 137): involved in, IMP PMID:31173907
- LEP (leptin): involved in, IEA; ISS
- LEPR (leptin receptor): involved in, IEA
- SUCO (SUN domain containing ossification factor): involved in, IEA

Further genes annotated to more specific terms (16):
- SIGLEC15 (sialic acid binding Ig like lectin 15)
- TNFSF11 (TNF superfamily member 11)
- DCSTAMP (dendrocyte expressed seven transmembrane protein)
- GREM1 (gremlin 1, DAN family BMP antagonist)
- GPR137B (G protein-coupled receptor 137B)
- DEF8 (differentially expressed in FDCP 8 homolog)
- SYK (spleen associated tyrosine kinase)
- PLEKHM1 (pleckstrin homology and RUN domain containing M1)
- S1PR1 (sphingosine-1-phosphate receptor 1)
- UBASH3B (ubiquitin associated and SH3 domain containing B)
- MC4R (melanocortin 4 receptor)
- A0AAF6ZDH4
- RUFY4 (RUN and FYVE domain containing 4)
- CARTPT (CART prepropeptide)
- FCGR3A (Fc fragment of IgG, low affinity IIIa, receptor (CD16a))
- DUSP18 (dual specificity phosphatase 18)

GO term: regulation of bone remodeling
Any process that modulates the frequency, rate or extent of bone remodeling, the processes of bone formation and resorption that combine to maintain skeletal integrity.
Identifier: GO:0046850
Synonyms: regulation of bone remodelling
Parent terms: is a regulation of tissue remodeling
Regulates: regulates bone remodeling
Child terms with annotated genes: regulation of bone resorption (16); negative regulation of bone remodeling (7)
